# negative regulation of lipid binding

Organism: Homo sapiens
Source: Gene Ontology annotations
Aspect: biological process
Evidence codes: IDA direct assay

Any process that stops, prevents or reduces the frequency, rate or extent of lipid binding.

Genes annotated directly (1):
- PEX19 (peroxisomal biogenesis factor 19): involved in, IDA (has input PEX3) PMID:19715730

Identifier: GO:1900131
Synonyms: down regulation of lipid binding; down-regulation of lipid binding; downregulation of lipid binding
Parent terms: is a negative regulation of binding
